Organism: Homo sapiens
Source: DIANA-TarBase v9

Targets supported by HITS-CLIP (536):
ENSG00000283149, HSPA13, IDH2, SCAMP5, LIMK1, RAB3GAP1, CAMK4, PLXNA2, PPP1R3F, SPG21, PDE8B, NCAM1, PI15, OPA1, ADARB1, MAG, RTCB, ZNF598, MAT2A, GOLGA2, IGF1R, CUL1, MINK1, SRGAP3, EPHA4,
FBLN2, TRAF6, ATE1, UPF2, TENM4, VPS35, CUL7, FEM1B, DNAAF2, MRPS22, CNOT6L, FLT1, HCFC1, DPF2, PDK3, MAP2K4, KIF1B, MADD, PTBP3, GRIA1, NR6A1, PABPC1, GPATCH2L, TRAPPC8, DLG1,
MRTFB, SMARCAD1, CHD2, HEATR5A, SGTB, RAPGEF5, LRRC73, CBFA2T3, TMEM59, SLITRK3, SRPK2, TM4SF1, EXOC8, PALLD, TMEM178B, ZSWIM8, MEGF9, ATP6V0A1, CAB39, SYT6, PLP1, MAN2A2, CCDC136, AKIRIN1, GJB1,
MIGA1, EHD2, NSG1, ATP8A2, FOCAD, DNAJB11, EIF4G2, GSTM2, KCNA4, DNM3, PRPF8, SEZ6L, MB21D2, KIAA1549L, FLOT2, RIMBP2, HUWE1, SMARCC2, STIM1, UBE4A, CLPX, NPEPPS, CCSER1, ANKHD1, PCDH9,
PUF60, SCN8A, UBP1, SCAF11, EPHX1, YTHDF3, BMP6, HNRNPA0, CAPZB, GRB10, ANKHD1-EIF4EBP3, DNAJC13, FUT8, KPNA4, GKAP1, SCG5, CLCN3, TRRAP, AARS1, PPFIA2, PTP4A2, THRAP3, VCF2, ELAPOR2, YTHDC2,
TRUB2, KDM2A, ATP2B3, FEZ1, PCCB, CPA1, CAPRIN2, AAK1, CDK1, DIS3, BCAR1, KLF12, KAT2B, NEGR1, RPS6KC1, DYRK1A, AUP1, EVI5L, GGA2, GPRASP2, SRCAP, ATM, RBM27-POU4F3, ZBTB20, LRP4,
WNK1, ATP5PO, VAMP2, LTO1, SATB2, TUBE1, PRKCB, GDAP1L1, FOXK2, ATP13A1, FMN2, TNS1, SLTM, NOC2L, ZNF644, GRAMD1A, ALG9, TBCE, NCOR1, ADD1, IFT54, PEX6, MRPS31, MAP7, NOVA1,
COLGALT2, CDC40, CTNND2, ASTN2, IL1RAP, NUBP1, FNDC4, ORC2, PIP4K2B, CHL1, LRRC75A, ABCE1, NIPA2, SEPTIN9, NEIL2, GATB, RIF1, RAB33B, YWHAB, STK3, VPS13B, PEX5L, TTC17, ZFYVE1, TMEM268,
ILRUN, PRRC2C, CRTAP, KIT, MOB4, PIK3R4, TAFA2, ATP11C, SRRM2, MAP1B, SYN2, COL4A5, PRRC2A, SNX14, ABI2, LARP4, ESYT2, TPRA1, PSRC1, EXOC2, RAB30, GRIN2A, SLIT2, NUP85, CCSAP,
PPL, FBXO32, CENPX, STXBP3, ANKRD40, LRP1B, SEC14L1, FBXL4, FGD1, ENSG00000167807, TBC1D12, THRB, TCF12, AKIRIN2, KIAA1671, NRIP1, ITPRIP, SYPL1, RALGAPB, KLHL2, DHCR24, LGALS1, AP1G1, BCL2L11, ARHGEF9,
ARF3, TNKS2, ATXN7L1, TIAL1, SYN3, PIAS1, COX6B1, CBL, RPL10A, PTPRZ1, AMER2, SRP72, ITSN2, KLHL29, MPHOSPH8, CANX, ECPAS, SLC9A7, RPS6KA2, RPS19, TULP4, CHD4, ADAM23, ATR, SH3KBP1,
MFSD8, SPTBN1, ARL8B, TP53BP1, TNR, EIF3L, HNRNPR, IP6K2, ROBO2, BLTP3B, TMEM63B, SNRPN, DRP2, GRK4, MED13, NUP155, KALRN, PHLDA1, MAGED2, RUSF1, AIF1L, KLHL24, TADA3, MLLT11, TRANK1,
PTPN9, SEC14L2, CERK, USP9Y, PTPRJ, ENSG00000288841, GTPBP10, INPP5F, PC, UBR4, TTPAL, ADGRL3, APLP2, GLS, LONP2, GAD2, SENP6, ANLN, CHD5, NOTCH3, HIPK2, ENSG00000282034, ATP6V1H, ATIC, NFASC,
TRIP12, MTFR1L, HSPH1, KDM3A, GNAI2, PRRC2B, HYCC2, DBT, BRD7, RPS6KA5, DIP2C, CSMD1, PTPRA, ERC1, NEFH, TEF, ATRX, USP15, MYH11, PURB, JMY, NAPA, ARIH1, PADI2, DR1,
VPS13C, TSC22D3, SACS, FAT4, NUDC, MGA, RCN2, MAGI1, RHOT1, DPP6, CHRM3, STARD7, G3BP2, DDR1, RBBP4, DYNC2I1, ELMOD1, ATP2B2, CHST10, HDAC4, GLYR1, NFIL3, OGA, PYROXD1, CERS2,
NNAT, CTDP1, AHSA1, ZZEF1, DYNC2H1, NCEH1, ABHD2, GNL2, EWSR1, BRINP1, AIFM1, UBE2O, COG4, TYW1B, UTP11, SNURF, SMURF1, SETD3, SORL1, EMSY, ENSG00000285238, GUCY1B1, CEP57, HSPG2, ARHGAP32,
FNBP1, CLVS1, DNM2, ARPC2, REPS2, SYNPO2, TNK2, LMTK2, KSR2, BAZ2B, ENSG00000258529, DENND2B, UFD1, ENSG00000250349, ENSG00000254673, USP46, ARPP19, ARMCX3, SLC12A5, ZFC3H1, KIAA1217, GAD1, PTPN11, MYH14, SH3GL2,
CGRRF1, TENM3, MTCH2, RNF19A, PAK5, YJU2, HERC1, ZNF704, ADD3, SSX2IP, ARFGEF3, PER1, CTNNA2, PSAT1, HECW2, TSPAN13, PPFIA3, ZMAT4, NIPBL, TMED2, CHD9, ZFHX3, ARHGAP11A-SCG5, RIC8B, USP34,
GRM3, LMBR1, KDM5B, ATN1, CACNG2, EML5, SEZ6, SIN3B, GPATCH8, SLC22A17, MYO5A, NFE2L2, PLPP4, SAP130, ENSG00000256500, EPHX2, RBM27, RAD23B, KCNJ8, FBLN5, KDM5A, RPL39, ZMYM4, PTPRN, TNRC6C,
CSNK1A1, ENSG00000203546, DCX, NBAS, CADPS, OGT, MAN1A1, AHDC1, CXCR4, PPP3CA, TIAM1, ITPRID2, SERPINE2, ZNF830, PIK3CA, ITPR1, NONO, USP33, ZDHHC3, TSPAN7, FRS2, OLIG1, PDE4D, EPHB2, QTMAN,
CYFIP2, GPR137C, TRAM1, ETNK1, FNDC3A, SP1, DOCK10, LRP1, VWF, ALPL, DMTN, ECE1, EIF3A, ITGB4, RC3H2, ANKRD11, ITGA1, INSR, FOXO3, SYK, KAT7, MRPL50, SNRNP200, WNK3, CSTF2T,
FBN1, PKNOX2, WARS1, PCBP1, ARF6, PLEKHM2, PCDHB14, NCAM2, PELP1, TTF1, ZC3H14

microRNA: hsa-miR-450a-2-3p
